Organism: Xenopus tropicalis
Source: Gene Ontology annotations
Aspect: molecular function
Evidence codes: IBA biological aspect of ancestor; IEA electronic annotation

Genes annotated directly (5):
- hsd17b10: enables, IEA
- ehhadh: enables, IEA; IBA
- hsd17b4: enables, IBA
- hadh: enables, IEA; IBA
- hadha: enables, IEA

GO term: (3S)-3-hydroxyacyl-CoA dehydrogenase (NAD+) activity
Catalysis of the reaction: a (3S)-3-hydroxyacyl-CoA + NAD+ = a 3-oxoacyl-CoA + NADH + H+.
Identifier: GO:0003857
Parent terms: is a oxidoreductase activity, acting on the CH-OH group of donors, NAD or NADP as acceptor
Child terms with annotated genes: long-chain (3S)-3-hydroxyacyl-CoA dehydrogenase (NAD+) activity (1)
